Organism: Homo sapiens
Source: miEAA, NPInter mature

microRNAs (4):
hsa-miR-1251-5p hsa-miR-196b-3p hsa-miR-136-3p hsa-miR-106a-3p

microRNA set: AC005682.5
